Gene list: Familial hypocalciuric hypercalcemia
Species: Homo sapiens
Database: Enrichr library Rare Diseases GeneRIF ARCHS4 Predictions
Set type: genes associated with a disease
Resource: https://www.ncbi.nlm.nih.gov/gene/about-generif

Genes (200):
FUT3 SLC15A1 SERINC2 UGT2A3 SERPINB6 ANPEP AMN LGALS3BP LMNA GBA3 LASP1 CES2 APOA4 TSPAN8 REG3A VDR EPS8L3 PPP1R14D INPP5J TAX1BP3 USH1C PAPSS2 AKR7A3 SELENOP MAOA
SLC6A19 CLCA1 LGALS4 EPS8L2 CLDN7 MYO5B C11orf86 LRRC59 BCAR1 REG3G CREB3L3 MUC3A RAB1B CBR1 MYH14 DAP RAC1 DPEP1 PEPD CDHR2 RHOC RBP2 ACSL5 MYO1A CHP2
REG1B PVR NHERF4 P4HB PRSS8 PLA2G1B LGALS2 VIL1 SLC51B GUCY2C CAPNS1 HHLA2 KDELR2 BTNL8 SLC10A2 MYO1C DHRS11 SLC5A1 PHGR1 FABP2 BAIAP2L2 CD151 ACE CDC42EP5 ACTN4
PRAP1 DEFA6 DMBT1 AP1S1 CELA3A CLRN3 CGN PRSS3 SLC39A7 CDC42EP1 SLC4A2 ATP1A1 SLC13A2 OAT S100A16 ITLN2 SLC39A5 TMIGD1 CAPN2 IL22RA1 CDX2 DEFA5 CD63 NUCB1 PLCB3
PLA2G2A AGPAT2 CTRB1 FAM3B GUCA2B MTMR11 CENPB SLC17A5 GNG12 SPR OLFM4 ACE2 MOGAT2 TMEM54 MEP1A PRR15L GUCA2A NBL1 SPINK4 SOWAHA ST14 SLC27A4 ZG16 TM6SF2 AOC1
MISP CPO GPA33 MEP1B C11orf24 MGAT4B MUC13 ARHGEF16 SDCBP2 PTPRH CDHR5 TMED9 ENTPD8 HADH ABCC8 DAPK3 REG1A PRSS1 KRT20 SURF4 BTNL3 CDX1 ZBED10P NIBAN2 EPB41L4B
CANT1 SEC61A1 SPINT1 CFB TNFRSF12A INS MUC17 UNC5CL XPNPEP2 ERO1B TMBIM1 GIPC1 CD59 DGAT1 CLTB PTH TM4SF20 PCSK1 CDH17 SLC7A9 ISX ESRRA TMEM253 APOBEC1 TMEM37
MALL ALDOB CCL25 ADAMDEC1 CPA2 ATP8B1 TMED6 KIAA2013 MYO1D EPCAM HSD11B2 PRSS2 PLS1 SDF4 C1orf115 BCAP31 CUZD1 FABP6 SI ENPEP CEP170B HDLBP SLC23A1 DUOX2 KHK
